reproductive system (part 2 of 2)
Caenorhabditis elegans, Alliance of Genome Resources curated wild-type expression

Identifier: WBbt:0005747
Parent terms: is a Organ system
Child terms with annotated genes: gonad (1378); germ line (522); muscle of the reproductive system (280); sex organ (1615)
Further genes annotated only to more specific terms: 1918

Genes expressed here, continued:
- mes-6: (Nematoda Life Stage, in situ reporter) PMID:15338614
- metl-1: (Nematoda Life Stage, in situ reporter) PMID:15338614
- mfb-1 (F-box domain-containing protein): (Nematoda Life Stage, in situ reporter) PMID:15338614
- mif-3: (Nematoda Life Stage, in situ reporter) PMID:15338614
- mig-10: (Nematoda Life Stage, in situ reporter) PMID:15338614
- mig-38: (Nematoda Life Stage, in situ reporter) PMID:15338614
- mig-6: (Nematoda Life Stage, in situ reporter) PMID:15338614
- miz-1: (Nematoda Life Stage, in situ reporter) PMID:15338614
- mkk-4: (Nematoda Life Stage, in situ reporter) PMID:15338614
- mlc-5: (Nematoda Life Stage, in situ reporter) PMID:15338614
- mlp-1: (Nematoda Life Stage, in situ reporter) PMID:15338614
- mnr-1: (Nematoda Life Stage, in situ reporter) PMID:15338614
- moc-1: (Nematoda Life Stage, in situ reporter) PMID:15338614
- mrp-2: (Nematoda Life Stage, in situ reporter) PMID:15338614
- mrpl-16: (Nematoda Life Stage, in situ reporter) PMID:15338614
- mstr-1: (Nematoda Life Stage, in situ reporter) PMID:15338614
- mthf-1: (Nematoda Life Stage, in situ reporter) PMID:15338614
- mut-7: (Nematoda Life Stage, in situ reporter) PMID:15338614
- mvk-1: (Nematoda Life Stage, in situ reporter) PMID:15338614
- myrf-1: (Nematoda Life Stage, in situ reporter) PMID:15338614
- nas-19: (Nematoda Life Stage, in situ reporter) PMID:15338614
- nas-22: (Nematoda Life Stage, in situ reporter) PMID:15338614
- nas-27: (Nematoda Life Stage, in situ reporter) PMID:15338614
- nas-37: (Nematoda Life Stage, in situ reporter) PMID:15338614
- nas-38: (Nematoda Life Stage, in situ reporter) PMID:15338614
- nas-39: (Nematoda Life Stage, in situ reporter) PMID:15338614
- ndk-1: (Nematoda Life Stage, in situ reporter) PMID:15338614
- nduf-9: (Nematoda Life Stage, in situ reporter) PMID:15338614
- nhl-1: (Nematoda Life Stage, in situ reporter) PMID:15338614
- nhr-112: (Nematoda Life Stage, in situ reporter) PMID:15338614
- nhr-148: (Nematoda Life Stage, in situ reporter) PMID:15338614
- nhr-20: (Nematoda Life Stage, in situ reporter) PMID:15338614
- nhr-46: (Nematoda Life Stage, in situ reporter) PMID:23586691
- nmt-1: (Nematoda Life Stage, in situ reporter) PMID:15338614
- nmy-1: (Nematoda Life Stage, in situ reporter) PMID:15338614
- nmy-2: (Nematoda Life Stage, in situ reporter) PMID:15338614
- nol-6: (Nematoda Life Stage, in situ reporter) PMID:15338614
- nono-1: (Nematoda Life Stage, in situ reporter) PMID:15338614
- nonu-1: (Nematoda Life Stage, in situ reporter) PMID:15338614
- nprt-1: (Nematoda Life Stage, in situ reporter) PMID:15338614
- nra-4 (Nicotinic receptor-associated protein 4): (Nematoda Life Stage, in situ reporter) PMID:15338614
- nrd-1: (Nematoda Life Stage, in situ reporter) PMID:15338614
- nstp-4: (Nematoda Life Stage, in situ reporter) PMID:15338614
- nte-1: (Nematoda Life Stage, in situ reporter) PMID:15338614
- ntfc-1: (Nematoda Life Stage, in situ reporter) PMID:15338614
- ntl-2.1: (Nematoda Life Stage, in situ reporter) PMID:15338614
- nuo-2: (Nematoda Life Stage, in situ reporter) PMID:15338614
- nuo-3: (Nematoda Life Stage, in situ reporter) PMID:15338614
- nurf-1: (Nematoda Life Stage, in situ reporter) PMID:23586691
- obr-4: (Nematoda Life Stage, in situ reporter) PMID:15338614
- octr-1: (Nematoda Life Stage, in situ reporter) PMID:15338614
- oga-1: (Nematoda Life Stage, in situ reporter) PMID:15338614
- ogdh-1: (Nematoda Life Stage, in situ reporter) PMID:15338614
- orai-1: (Nematoda Life Stage, in situ reporter) PMID:15338614
- ost-1: (Nematoda Life Stage, in situ reporter) PMID:15338614
- ostd-1: (Nematoda Life Stage, in situ reporter) PMID:15338614
- paa-1: (Nematoda Life Stage, in situ reporter) PMID:15338614
- pad-1: (Nematoda Life Stage, in situ reporter) PMID:15338614
- pals-26: (Nematoda Life Stage, in situ reporter) PMID:15338614
- paqr-1: (Nematoda Life Stage, in situ reporter) PMID:15338614
- pars-2: (Nematoda Life Stage, in situ reporter) PMID:15338614
- pat-12: (Nematoda Life Stage, in situ reporter) PMID:15338614
- pat-2 (Integrin alpha pat-2): (Nematoda Life Stage, in situ reporter) PMID:15338614
- pat-4: (Nematoda Life Stage, in situ reporter) PMID:15338614
- pbrm-1: (Nematoda Life Stage, in situ reporter) PMID:15338614
- pck-2: (Nematoda Life Stage, in situ reporter) PMID:15338614
- pde-2: (Nematoda Life Stage, in situ reporter) PMID:15338614
- pdhb-1: (Nematoda Life Stage, in situ reporter) PMID:15338614
- pdi-6: (Nematoda Life Stage, in situ reporter) PMID:15338614
- peli-1 (Protein pellino): (Nematoda Life Stage, in situ reporter) PMID:15338614
- pes-7: (Nematoda Life Stage, in situ reporter) PMID:15338614
- pgm-1: (Nematoda Life Stage, in situ reporter) PMID:15338614
- pgp-3: (Nematoda Life Stage, in situ reporter) PMID:15338614
- pifk-1B: (Nematoda Life Stage, in situ reporter) PMID:15338614
- pitr-3: (Nematoda Life Stage, in situ reporter) PMID:15338614
- pld-1 (Phospholipase): (Nematoda Life Stage, in situ reporter) PMID:15338614
- plp-1: (Nematoda Life Stage, in situ reporter) PMID:15338614
- plx-1: (Nematoda Life Stage, in situ reporter) PMID:15338614
- pnk-4: (Nematoda Life Stage, in situ reporter) PMID:15338614
- pod-2: (Nematoda Life Stage, in situ reporter) PMID:15338614
- pole-3: (Nematoda Life Stage, in situ reporter) PMID:15338614
- ppk-1 (PIPK domain-containing protein): (Nematoda Life Stage, in situ reporter) PMID:15338614
- ppk-2: (Nematoda Life Stage, in situ reporter) PMID:15338614
- pptr-1: (Nematoda Life Stage, in situ reporter) PMID:15338614
- pptr-2: (Nematoda Life Stage, in situ reporter) PMID:15338614
- pqbp-1.1: (Nematoda Life Stage, in situ reporter) PMID:15338614
- prdx-2: (Nematoda Life Stage, in situ reporter) PMID:15338614
- prel-1: (Nematoda Life Stage, in situ reporter) PMID:15338614
- prmt-1: (Nematoda Life Stage, in situ reporter) PMID:15338614
- prps-1: (Nematoda Life Stage, in situ reporter) PMID:15338614
- ptb-1: (Nematoda Life Stage, in situ reporter) PMID:15338614
- ptl-1: (Nematoda Life Stage, in situ reporter) PMID:15338614
- pyk-1: (Nematoda Life Stage, in situ reporter) PMID:15338614
- qua-1 (Protein qua-1): (Nematoda Life Stage, in situ reporter) PMID:15338614
- R04F11.5: (Nematoda Life Stage, in situ reporter) PMID:15338614
- R07E5.7 (vacuolar ATPase assembly integral membrane protein VMA21): (Nematoda Life Stage, in situ reporter) PMID:15338614
- R07G3.8: (Nematoda Life Stage, in situ reporter) PMID:15338614
- R11.3: (Nematoda Life Stage, in situ reporter) PMID:15338614
- R12E2.13: (Nematoda Life Stage, in situ reporter) PMID:15338614
- rab-1: (Nematoda Life Stage, in situ reporter) PMID:15338614
- rab-30: (Nematoda Life Stage, in situ reporter) PMID:15338614
- rab-6.2: (Nematoda Life Stage, in situ reporter) PMID:15338614
- rap-1: (Nematoda Life Stage, in situ reporter) PMID:15338614
- rap-2 (small monomeric GTPase): (Nematoda Life Stage, in situ reporter) PMID:15338614
- rbm-26: (Nematoda Life Stage, in situ reporter) PMID:15338614
- rbm-28: (Nematoda Life Stage, in situ reporter) PMID:15338614
- rege-1: (Nematoda Life Stage, in situ reporter) PMID:15338614
- repo-1: (Nematoda Life Stage, in situ reporter) PMID:15338614
- rer-1: (Nematoda Life Stage, in situ reporter) PMID:15338614
- rgl-1: (Nematoda Life Stage, in situ reporter) PMID:15338614
- rgs-1: (Nematoda Life Stage, in situ reporter) PMID:15338614
- rhr-1: (Nematoda Life Stage, in situ reporter) PMID:15338614
- rib-1 (Exostosin-1 homolog): (Nematoda Life Stage, in situ reporter) PMID:28068429
- rle-1: (Nematoda Life Stage, in situ reporter) PMID:15338614
- rnf-145: (Nematoda Life Stage, in situ reporter) PMID:15338614
- rnr-1: (Nematoda Life Stage, in situ reporter) PMID:15338614
- rol-3: (Nematoda Life Stage, in situ reporter) PMID:15338614
- rom-1: (Nematoda Life Stage, in situ reporter) PMID:15338614
- rpl-10L: (Nematoda Life Stage, in situ reporter) PMID:15338614
- rpl-11.2: (Nematoda Life Stage, in situ reporter) PMID:15338614
- rpl-12: (Nematoda Life Stage, in situ reporter) PMID:15338614
- rpl-17: (Nematoda Life Stage, in situ reporter) PMID:15338614
- rpl-19 (Large ribosomal subunit protein eL19): (Nematoda Life Stage, in situ reporter) PMID:15338614
- rpl-24 (Large ribosomal subunit protein eL24): (Nematoda Life Stage, in situ reporter) PMID:15338614
- rpl-28: (Nematoda Life Stage, in situ reporter) PMID:15338614
- rpl-32: (Nematoda Life Stage, in situ reporter) PMID:15338614
- rpl-34: (Nematoda Life Stage, in situ reporter) PMID:15338614
- rpl-7A: (Nematoda Life Stage, in situ reporter) PMID:15338614
- rpn-5: (Nematoda Life Stage, in situ reporter) PMID:15338614
- rpn-7: (Nematoda Life Stage, in situ reporter) PMID:15338614
- rpn-8: (Nematoda Life Stage, in situ reporter) PMID:15338614
- rps-27: (Nematoda Life Stage, in situ reporter) PMID:15338614
- rps-29: (Nematoda Life Stage, in situ reporter) PMID:15338614
- rps-4: (Nematoda Life Stage, in situ reporter) PMID:15338614
- rpt-2: (Nematoda Life Stage, in situ reporter) PMID:15338614
- rpt-3: (Nematoda Life Stage, in situ reporter) PMID:15338614
- rpt-5: (Nematoda Life Stage, in situ reporter) PMID:15338614
- rpy-1: (Nematoda Life Stage, in situ reporter) PMID:15338614
- rskn-2: (Nematoda Life Stage, in situ reporter) PMID:15338614
- rsp-1: (Nematoda Life Stage, in situ reporter) PMID:15338614
- rsp-8: (Nematoda Life Stage, in situ reporter) PMID:15338614
- rtfo-1: (Nematoda Life Stage, in situ reporter) PMID:15338614
- rund-1: (Nematoda Life Stage, in situ reporter) PMID:15338614
- sago-1: (Nematoda Life Stage, in situ reporter) PMID:15338614
- sahd-1: (Nematoda Life Stage, in situ reporter) PMID:15338614
- sams-3: (Nematoda Life Stage, in situ reporter) PMID:15338614
- sams-5: (Nematoda Life Stage, in situ reporter) PMID:15338614
- scav-2 (SCAVenger receptor (CD36 family) related): (Nematoda Life Stage, in situ reporter) PMID:15338614
- scav-3: (Nematoda Life Stage, in situ reporter) PMID:15338614
- scd-1 (Suppressor of Constitutive Dauer formation): (Nematoda Life Stage, in situ reporter) PMID:15338614
- sdhb-1: (Nematoda Life Stage, in situ reporter) PMID:15338614
- sec-10: (Nematoda Life Stage, in situ reporter) PMID:25301900
- sec-22: (Nematoda Life Stage, in situ reporter) PMID:15338614
- sec-5: (Nematoda Life Stage, in situ reporter) PMID:15338614
- sel-5: (Nematoda Life Stage, in situ reporter) PMID:15338614
- sel-9 (Suppressor/enhancer of lin-12 protein 9): (Nematoda Life Stage, in situ reporter) PMID:15338614
- set-1: (Nematoda Life Stage, in situ reporter) PMID:15338614
- sft-4: (Nematoda Life Stage, in situ reporter) PMID:15338614
- sftb-2: (Nematoda Life Stage, in situ reporter) PMID:15338614
- shc-1: (Nematoda Life Stage, in situ reporter) PMID:15338614
- siah-1: (Nematoda Life Stage, in situ reporter) PMID:15338614
- sir-2.2: (Nematoda Life Stage, in situ reporter) PMID:15338614
- sknr-1: (Nematoda Life Stage, in situ reporter) PMID:15338614
- slc-5A12 (Sodium-dependent multivitamin transporter): (Nematoda Life Stage, in situ reporter) PMID:15338614
- slo-2 (RCK N-terminal domain-containing protein): (Nematoda Life Stage, in situ reporter) PMID:15338614
- sma-2: (Nematoda Life Stage, in situ reporter) PMID:15338614
- smo-1: (Nematoda Life Stage, in situ reporter) PMID:15338614
- snap-1: (Nematoda Life Stage, in situ reporter) PMID:15338614
- snb-1: (Nematoda Life Stage, in situ reporter) PMID:15338614
- snr-5 (putative small nuclear ribonucleoprotein F): (Nematoda Life Stage, in situ reporter) PMID:15338614
- snx-1: (Nematoda Life Stage, in situ reporter) PMID:15338614
- soap-1: (Nematoda Life Stage, in situ reporter) PMID:15338614
- soc-2: (Nematoda Life Stage, in situ reporter) PMID:15338614
- sox-2 (HMG box domain-containing protein;Transcription factor sox-2): (Nematoda Life Stage, in situ reporter) PMID:23586691
- spin-1: (Nematoda Life Stage, in situ reporter) PMID:15338614
- spk-1: (Nematoda Life Stage, in situ reporter) PMID:15338614
- spot-1: (Nematoda Life Stage, in situ reporter) PMID:15338614
- spp-10: (Nematoda Life Stage, in situ reporter) PMID:15338614
- sqst-1: (Nematoda Life Stage, in situ reporter) PMID:15338614
- sra-13: (Nematoda Life Stage, in situ reporter) PMID:15338614
- sra-14: (Nematoda Life Stage, in situ reporter) PMID:15338614
- srab-13: (Nematoda Life Stage, in situ reporter) PMID:15338614
- srab-5: (Nematoda Life Stage, in situ reporter) PMID:15338614
- srb-16: (Nematoda Life Stage, in situ reporter) PMID:15338614
- srbc-58: (Nematoda Life Stage, in situ reporter) PMID:15338614
- srd-15 (G-protein coupled receptors family 1 profile domain-containing protein): (Nematoda Life Stage, in situ reporter) PMID:15338614
- sre-24: (Nematoda Life Stage, in situ reporter) PMID:15338614
- sre-56: (Nematoda Life Stage, in situ reporter) PMID:15338614
- srh-15: (Nematoda Life Stage, in situ reporter) PMID:15338614
- srpa-68: (Nematoda Life Stage, in situ reporter) PMID:15338614
- srr-6: (Nematoda Life Stage, in situ reporter) PMID:15338614
- stn-1: (Nematoda Life Stage, in situ reporter) PMID:15338614
- sucg-1: (Nematoda Life Stage, in situ reporter) PMID:15338614
- sul-3 (Sulfatase N-terminal domain-containing protein): (Nematoda Life Stage, in situ reporter) PMID:15338614
- sup-12: (Nematoda Life Stage, in situ reporter) PMID:15338614
- swan-2: (Nematoda Life Stage, in situ reporter) PMID:15338614
- syf-1: (Nematoda Life Stage, in situ reporter) PMID:15338614
- syf-3: (Nematoda Life Stage, in situ reporter) PMID:15338614
- sym-4: (Nematoda Life Stage, in situ reporter) PMID:15338614
- syx-5: (Nematoda Life Stage, in situ reporter) PMID:15338614
- T03F6.3: (Nematoda Life Stage, in situ reporter) PMID:15338614
- T04A6.1: (Nematoda Life Stage, in situ reporter) PMID:15338614
- T04A6.2: (Nematoda Life Stage, in situ reporter) PMID:15338614
- T10B11.6: (Nematoda Life Stage, in situ reporter) PMID:15338614
- T10F2.2: (Nematoda Life Stage, in situ reporter) PMID:15338614
- T22C1.6: (Nematoda Life Stage, in situ reporter) PMID:15338614
- T22D1.3: (Nematoda Life Stage, in situ reporter) PMID:15338614
- T23B12.6: (Nematoda Life Stage, in situ reporter) PMID:15338614
- T23G5.2: (Nematoda Life Stage, in situ reporter) PMID:15338614
- T24H10.1: (Nematoda Life Stage, in situ reporter) PMID:15338614
- T26C12.1: (Nematoda Life Stage, in situ reporter) PMID:15338614
- T26E3.4: (Nematoda Life Stage, in situ reporter) PMID:15338614
- T28D6.4: (Nematoda Life Stage, in situ reporter) PMID:15338614
- T28D9.1: (Nematoda Life Stage, in situ reporter) PMID:15338614
- tag-123: (Nematoda Life Stage, in situ reporter) PMID:15338614
- tag-18: (Nematoda Life Stage, in situ reporter) PMID:15338614
- tag-196: (Nematoda Life Stage, in situ reporter) PMID:15338614
- tag-243: (Nematoda Life Stage, in situ reporter) PMID:15338614
- tag-52 (Putative protein tag-52): (Nematoda Life Stage, in situ reporter) PMID:15338614
- tag-96: (Nematoda Life Stage, in situ reporter) PMID:15338614
- tatn-1: (Nematoda Life Stage, in situ reporter) PMID:15338614
- tbb-2: (Nematoda Life Stage, in situ reporter) PMID:15338614
- tbc-10: (Nematoda Life Stage, in situ reporter) PMID:15338614
- tbc-11: (Nematoda Life Stage, in situ reporter) PMID:15338614
- tbh-1: (Nematoda Life Stage, in situ reporter) PMID:15338614
- tceb-3: (Nematoda Life Stage, in situ reporter) PMID:15338614
- tent-5: (Nematoda Life Stage, in situ reporter) PMID:15338614
- tep-1 (TEP1-F): (Nematoda Life Stage, in situ reporter) PMID:15338614
- tes-1: (Nematoda Life Stage, in situ reporter) PMID:15338614
- tin-44: (Nematoda Life Stage, in situ reporter) PMID:15338614
- tkt-1: (Nematoda Life Stage, in situ reporter) PMID:15338614
- tli-1: (Nematoda Life Stage, in situ reporter) PMID:15338614
- tmem-189: (Nematoda Life Stage, in situ reporter) PMID:15338614
- tmie-1: (Nematoda Life Stage, in situ reporter) PMID:15338614
- tns-1: (Nematoda Life Stage, in situ reporter) PMID:15338614
- tnt-2: (Nematoda Life Stage, in situ reporter) PMID:15338614
- toe-4: (Nematoda Life Stage, in situ reporter) PMID:15338614
- tpa-1: (Nematoda Life Stage, in situ reporter) PMID:15338614
- tps-1: (Nematoda Life Stage, in situ reporter) PMID:15338614
- tps-2: (Nematoda Life Stage, in situ reporter) PMID:15338614
- tre-2: (Nematoda Life Stage, in situ reporter) PMID:15338614
- tre-3: (Nematoda Life Stage, in situ reporter) PMID:15338614
- tre-4: (Nematoda Life Stage, in situ reporter) PMID:15338614
- tsg-101: (Nematoda Life Stage, in situ reporter) PMID:15338614
- tsn-1: (Nematoda Life Stage, in situ reporter) PMID:15338614
- ttc-4: (Nematoda Life Stage, in situ reporter) PMID:15338614
- ttc-7: (Nematoda Life Stage, in situ reporter) PMID:15338614
- ttn-1: (Nematoda Life Stage, in situ reporter) PMID:15338614
- ttyh-1: (Nematoda Life Stage, in situ reporter) PMID:15338614
- twk-6: (Nematoda Life Stage, in situ reporter) PMID:15338614
- tyra-3: (Nematoda Life Stage, in situ reporter) PMID:15338614
- uaf-2: (Nematoda Life Stage, in situ reporter) PMID:15338614
- ubc-20: (Nematoda Life Stage, in situ reporter) PMID:15338614
- uig-1: (Nematoda Life Stage, in situ reporter) PMID:15338614
- unc-26: (Nematoda Life Stage, in situ reporter) PMID:15338614
- unc-52 (Basement membrane proteoglycan;Basement membrane-specific heparan sulfate proteoglycan core protein;Ig-like domain-containing protein): (Nematoda Life Stage, in situ reporter) PMID:15338614
- unc-6: (Nematoda Life Stage, in situ reporter) PMID:15338614
- unc-62: (Nematoda Life Stage, in situ reporter) PMID:23586691
- unc-63 (Acetylcholine receptor subunit alpha-type unc-63): (Nematoda Life Stage, in situ reporter) PMID:15338614
- unc-78: (Nematoda Life Stage, in situ reporter) PMID:15338614
- unc-83: (Nematoda Life Stage, in situ reporter) PMID:15338614
- unc-94: (Nematoda Life Stage, in situ reporter) PMID:15338614
- vha-16: (Nematoda Life Stage, in situ reporter) PMID:15338614
- vha-8: (Nematoda Life Stage, in situ reporter) PMID:15338614
- vig-1: (Nematoda Life Stage, in situ reporter) PMID:15338614
- viln-1 (HP domain-containing protein): (Nematoda Life Stage, in situ reporter) PMID:15338614
- vps-13A: (Nematoda Life Stage, in situ reporter) PMID:15338614
- vps-2: (Nematoda Life Stage, in situ reporter) PMID:15338614
- vps-32.1 (Charged multivesicular body protein 4b): (Nematoda Life Stage, in situ reporter) PMID:15338614
- vps-36: (Nematoda Life Stage, in situ reporter) PMID:15338614
- vps-37: (Nematoda Life Stage, in situ reporter) PMID:15338614
- vps-45: (Nematoda Life Stage, in situ reporter) PMID:15338614
- vps-52: (Nematoda Life Stage, in situ reporter) PMID:15338614
- vrk-1: (Nematoda Life Stage, in situ reporter) PMID:15338614
- vtip-1: (Nematoda Life Stage, in situ reporter) PMID:15338614
- W01A11.1: (Nematoda Life Stage, in situ reporter) PMID:15338614
- W08F4.3: (Nematoda Life Stage, in situ reporter) PMID:15338614
- W09C5.1: (Nematoda Life Stage, in situ reporter) PMID:15338614
- wdr-23: (Nematoda Life Stage, in situ reporter) PMID:15338614
- wts-1: (Nematoda Life Stage, in situ reporter) PMID:15338614
- xbx-6: (Nematoda Life Stage, in situ reporter) PMID:15338614
- Y102A11A.2: (Nematoda Life Stage, in situ reporter) PMID:15338614
- Y32H12A.8: (Nematoda Life Stage, in situ reporter) PMID:15338614
- Y37E11B.5: (Nematoda Life Stage, in situ reporter) PMID:15338614
- Y38E10A.2: (Nematoda Life Stage, in situ reporter) PMID:15338614
- Y41D4A.4 (Transmembrane 9 superfamily member): (Nematoda Life Stage, in situ reporter) PMID:15338614
- Y47G6A.7: (Nematoda Life Stage, in situ reporter) PMID:15338614
- Y48C3A.1: (Nematoda Life Stage, in situ reporter) PMID:15338614
- Y53C12B.1: (Nematoda Life Stage, in situ reporter) PMID:15338614
- Y54E2A.4: (Nematoda Life Stage, in situ reporter) PMID:15338614
- Y54F10AL.1: (Nematoda Life Stage, in situ reporter) PMID:15338614
- Y54G2A.18: (Nematoda Life Stage, in situ reporter) PMID:15338614
- Y73E7A.3: (Nematoda Life Stage, in situ reporter) PMID:15338614
- Y75B8A.7: (Nematoda Life Stage, in situ reporter) PMID:15338614
- Y82E9BR.14: (Nematoda Life Stage, in situ reporter) PMID:15338614
- yju-2: (Nematoda Life Stage, in situ reporter) PMID:15338614
- yop-1: (Nematoda Life Stage, in situ reporter) PMID:15338614
- ZC317.1: (Nematoda Life Stage, in situ reporter) PMID:15338614
- ZC373.5: (Nematoda Life Stage, in situ reporter) PMID:15338614
- zipt-17 (Zrt (ZRT), Irt- (IRT-) like Protein Transporter): (Nematoda Life Stage, in situ reporter) PMID:15338614
- ZK512.2: (Nematoda Life Stage, in situ reporter) PMID:15338614
- ZK632.12: (Nematoda Life Stage, in situ reporter) PMID:15338614
- ZK795.3: (Nematoda Life Stage, in situ reporter) PMID:15338614
- ZK829.7: (Nematoda Life Stage, in situ reporter) PMID:15338614
- ztf-2: (Nematoda Life Stage, in situ reporter) PMID:15338614
- ztf-7: (Nematoda Life Stage, in situ reporter) PMID:15338614
- zyx-1: (Nematoda Life Stage, in situ reporter) PMID:15338614
